Crigler-Najjar syndrome type 1
Homo sapiens, Orphanet rare diseases and associated genes

A form of Crigler Najjar syndrome (CNS), a hereditary disorder of hepatic bilirubin conjugation, characterized by severe neonatal unconjugated hyperbilirubinemia due to a complete absence of hepatic UDP-glucuronosyltransferase 1A1. The disorder clinically manifests with neonatal, isolated, severe and permanent jaundice with a permanent risk of bilirubin encephalopathy.

Identifier: ORPHA:79234
Parent terms: is a Crigler-Najjar syndrome

Associated genes (1):
- UGT1A1 (UDP glucuronosyltransferase family 1 member A1): disease-causing germline mutation(s) (loss of function), PMID:9039987 PMID:9497253
